Disease: Welander Distal Myopathy
Species: Homo sapiens
Database: DisGeNET, all sources
UMLS: C0221054
Class: Disease or Syndrome

Score 0.3 or more (4):
TIA1, MYH7, TTN, SQSTM1

Score 0.1 to 0.3 (1):
C2orf42

Score below 0.1, mostly text-mined (3):
- DYSF (dysferlin)
- SMN2 (survival of motor neuron 2, centromeric)
- PSMG3 (proteasome assembly chaperone 3)
